Amprenavir
Homo sapiens, Harmonizome dataset HMDB Metabolites of Enzymes

Link: http://www.hmdb.ca/metabolites/HMDB14839
Set type: metabolite
Association: protein-metabolite associations by manual literature curation
Measurement: association by literature curation

Genes (9):
- CYP3A4 (cytochrome P450 family 3 subfamily A member 4)
- ABCB1 (ATP binding cassette subfamily B member 1)
- CYP2D6 (cytochrome P450 family 2 subfamily D member 6 (gene/pseudogene))
- CYP3A5 (cytochrome P450 family 3 subfamily A member 5)
- CYP2B6 (cytochrome P450 family 2 subfamily B member 6)
- CYP2C8 (cytochrome P450 family 2 subfamily C member 8)
- CYP2C19 (cytochrome P450 family 2 subfamily C member 19)
- ABCC1 (ATP binding cassette subfamily C member 1 (ABCC1 blood group))
- CYP2C9 (cytochrome P450 family 2 subfamily C member 9)
